homocarnosine synthase activity
Sus scrofa, Gene Ontology annotations

Catalysis of the reaction: gamma-aminobutyric acid + L-histidine + ATP = H+ + homocarnosine + ADP + hydrogenphosphate.

Identifier: GO:0102102
Parent terms: is a acid-amino acid ligase activity
Aspect: molecular function
Evidence codes: IBA biological aspect of ancestor; IEA electronic annotation

Genes annotated directly (1):
- CARNS1 (carnosine synthase 1): enables, IBA; IEA
